Organism: Mus musculus
Source: Gene Ontology annotations
Aspect: biological process
Evidence codes: IBA biological aspect of ancestor; IDA direct assay; IEA electronic annotation; IMP mutant phenotype; ISO sequence orthology; ISS sequence or structural similarity

Genes annotated directly (27):
- Abl1 (Abl proto-oncogene 1, non-receptor tyrosine kinase): involved in, ISO; IEA
- Ang (angiogenin, ribonuclease, RNase A family, 5): involved in, ISS
- Arpc2 (actin related protein 2/3 complex, subunit 2): involved in, IEA; IBA
- Arpc4 (actin related protein 2/3 complex, subunit 4): involved in, IEA
- Catip (ciliogenesis associated TTC17 interacting protein): involved in, ISS; IBA; ISO
- Cd2ap (CD2-associated protein): acts upstream of or within, IMP PMID:24218450
- Clmp (CXADR-like membrane protein): acts upstream of or within, IMP PMID:26956488
- Cobl (cordon-bleu WH2 repeat): involved in, IMP PMID:17956734; IBA
- Diaph1 (diaphanous related formin 1): acts upstream of or within, IDA PMID:14992721 | involved in, IDA PMID:23558171; IBA; IEA
- Diaph2 (diaphanous related formin 2): acts upstream of or within, IDA PMID:14992721 | involved in, IBA; IEA
- Diaph3 (diaphanous related formin 3): acts upstream of or within, IDA PMID:23034183; IMP PMID:23034183; IMP PMID:33036023 | involved in, IDA PMID:23558171; IBA; IEA
- Fam107a (family with sequence similarity 107, member A): involved in, IMP PMID:21969592; IBA
- Fhdc1 (FH2 domain containing 1): involved in, IBA
- Gas7 (growth arrest specific 7): acts upstream of or within, IDA PMID:11795944
- Gsn (gelsolin): involved in, IDA PMID:23325791; ISS; IEA; ISO
- Lmod2 (leiomodin 2 (cardiac)): involved in, IMP PMID:26487682
- Micall2 (MICAL-like 2): involved in, IMP PMID:20008558; ISO
- Msrb1 (methionine sulfoxide reductase B1): involved in, IDA PMID:23911929
- Msrb2 (methionine sulfoxide reductase B2): involved in, IDA PMID:23911929
- Mtss1 (MTSS I-BAR domain containing 1): acts upstream of or within, IDA PMID:12482861
- Rac1 (Rac family small GTPase 1): acts upstream of or within, IDA PMID:22750946
- Rhod (ras homolog family member D): acts upstream of or within, IDA PMID:23034183; IMP PMID:23034183
- Ttc17 (tetratricopeptide repeat domain 17): involved in, IBA; IEA; ISO
- Vasp (vasodilator-stimulated phosphoprotein): acts upstream of or within, IDA PMID:24076653
- Was (Wiskott-Aldrich syndrome): acts upstream of or within, IDA PMID:12147689 | involved in, IEA; ISO
- Washc3 (WASH complex subunit 3): involved in, IBA
- Washc5 (WASH complex subunit 5): involved in, IBA

Genes annotated directly: involved in, ISS; IEA; ISO (4):
- Aif1 (allograft inflammatory factor 1)
- Coro7 (coronin 7)
- Vil1 (villin 1)
- Wasl (WASP like actin nucleation promoting factor)

Shown not to apply (1):
- Myh9 (myosin, heavy polypeptide 9, non-muscle): involved in, IDA PMID:23325791

GO term: actin filament polymerization
Assembly of actin filaments by the addition of actin monomers to a filament.
Identifier: GO:0030041
Synonyms: actin polymerization
Parent terms: is a actin polymerization or depolymerization; is a protein polymerization
